15832406-Table6
Homo sapiens, Harmonizome dataset GeneSigDB Published Gene Signatures

Study: PMID:15832406
Link: http://genesigdb.org/genesigdb/signaturedetail.jsp?signatureId=15832406-Table6
Set type: PubMedID
Association: gene-PubMedID associations by PubMedID of publication reporting gene signature
Measurement: association by data aggregation

Genes (12):
- ADH1B (alcohol dehydrogenase 1B (class I), beta polypeptide)
- ADIRF (adipogenesis regulatory factor)
- AKR1D1 (aldo-keto reductase family 1 member D1)
- CHIA (chitinase acidic)
- DAZ4 (deleted in azoospermia 4)
- DPT (dermatopontin)
- KCNJ16 (potassium inwardly rectifying channel subfamily J member 16)
- LEPR (leptin receptor)
- MYH11 (myosin heavy chain 11)
- OGN (osteoglycin)
- PLN (phospholamban)
- SORBS1 (sorbin and SH3 domain containing 1)
